# ZFP92 (ZFP92 zinc finger protein)

Organism: Homo sapiens
Source: ChEA3 tissue library, ovary
Content: genes co-expressed with the factor in samples of this tissue

Co-expressed genes (300):
ARID1A, ATP6V1B1, RPS2P6, RP3-521E19.3, RP13-36G14.3, CDK13, RP11-490G8.1, RP11-632C17__A.1, RPL29P23, RP11-1379J22.7, AFDN, GGT2P, ATP9A, GOLGA2P6, MYH14, RP11-7G12.2, MT3, CTD-2192J16.24, LRP5, ADH5P2, SLAMF6P1, ZFHX2, RP11-368M16.6, PHF8, FAAH,
IGHVII-78-1, HIP1, SPTBN2, RAP1GAP, P2RY4, MACC1, TNFSF14, TMPPE, CTD-2349P21.1, HPS6, KMT2D, CHADL, EIF4E2P1, NPEPL1, ZNF710, STRIP1, ZBED1, VWA1, RPS11P5, PITPNM3, LRP1, AKAP8P1, RBM38, NPR1, PLXNB1,
GPAA1P1, CTD-3214H19.4, MECP2, RAB43, LARGE2, GSN, ADAMTS2, VWA2, SNED1, ARHGEF10L, MTCL2, PTPRU, ZNF862, TRAPPC9, FCGBP, ACE, NECTIN4, CARD9, PCNX3, RNPEPL1, H6PD, TRBV7-6, PCDH1, RP5-1115A15.2, SNX18P10,
CELSR2, PLXNB2, EPPK1, CIITA, RP11-293K19.1, RP11-47A17.2, PCDHGB7, ZNF264, GOLGA2P11, GAS2L2, STAB1, AC013467.1, CCDC200, TNFRSF14, AEBP1, ARVCF, ZNF345, IGLVIVOR22-1, RUNX1, UNC93B1, TIMM29, RNF152, STAT5A, ITPR3, RUNDC3B,
DAB2IP, ITPKB, STK25P1, ACOT11, KLF13, FOXK1, SDC3, POLR3DP1, FN3K, ARHGEF34P, SBNO2, VPS51, PRICKLE3, CLDN3, RP1-263J7.2, HOOK2, SLIT3, LY6G5C, RGS12, HSPB1, CUL9, SLC12A7, MAGEA7P, TRAPPC2P2, MRPL50P1,
UNC5B, GAS6, CSRNP1, ANKRD65, SLC25A18P1, AC018738.2, FURIN, COL8A2, B4GALT7, PARP10, MTND5P13, BRD9, OR13J1, SYT5, FAM231A, ACTR3BP3, RPL12P3, RP11-459D20.1, RP11-507K13.4, RBPJP6, DEFA5, VN1R38P, EEF2K, RP5-1187M17.10, HNRNPA1P45,
MTND5P9, PTPRF, STAG3L3, RP11-505K9.3, MED15, DIPK1B, PRMT2IP, RP11-228G3.1, ISLR, SPATA13, ACTR1A, ASCL4, SLCO2B1, ATP6V0CP3, MLLT6, RP11-274B18.3, LTBP3, ADCY3, PDGFRB, ATP5F1AP8, THBS2, AC074367.1, TBC1D3P4, MMP11, RNF2P1,
RP11-395L14.13, ENTPD8, BCR, LAIR2, HID1, CRPPA, TMEM129, ACTR1B, CYP2A7P1, MTCO3P43, LOC102723475, RP11-701I24.1, AHSP, ZBTB46, AC016739.2, NFIX, PCDHGB2, LRP5L, RP11-289A15.1, PCDH19, TBC1D5, RETREG2, CD93, SHANK2, WDR13,
RP11-313H3.1, MIB2, NUMA1, RP11-81A1.8, ABCD1, ASH2LP1, RPL29P7, KLK14, FAM231C, RP11-25H11.1, TMEM127, PACS2, IL34, PPL, SETD1B, ACP5, ZNF236, NMNAT1P1, PNMA6A, KIF26B, CCDC97, RAI2, COL1A2, OR56B3P, ACTG2,
TNK2, ZNF503, AC073869.2, OR6U2P, SLITRK3, NAT16, LEMD2, COL6A1, SLC6A17, IL6R, PLXNA1, HLA-DQB2, DOK7, CLEC16A, OR2G2, CSKMT, TSPAN9, GTF2IP13, ZNF512B, SEMA3F, SUSD2, MLYCD, ST14, VSTM2A, CELSR1,
NDUFA5P12, NAV1, OR5BJ1P, OBSCN, BANP, KRT16, ITGB4, ZNF217, LMO7DN, CNN2P7, IL4I1, DNAJC5, ADAMTS13, ZSWIM1, PSD4, RP11-344E13.1, FAM53B, FGD5, TRRAP, HNRNPA1L3, COL6A2, KIAA1217, AC016734.2, LRPAP1, CD4,
IGSF8, AC002310.11, SLC16A13, SEMA6D, KCNT1, RP11-180P8.4, CTD-2574D22.6, LINC02210, ANGPTL2, PGPEP1, ANO9, VWF, EIF4A2, RP5-1050K3.3, EXOC3L4, CDC42EP4, PRKCZ, RHOH, SPOPL, MUC1, PCK1, IBA57, SH3TC1, NEIL1, ZSCAN25
